PMC6624447 F5
Homo sapiens, Enrichr library PFOCR Pathways 2023

Study: PMC6624447
Set type: genes read from a pathway figure of a published paper
Resource: https://pfocr.wikipathways.org/

Genes (24):
CAST, JAK1, IFIT1, PIAS1, IFITM2, IRF9, PSMB8, TYK2, TAP1, IFI35, IFITM3, BAX, IFIT3B, IFIT3, SOCS1, GAST, FITM2, NEB, STAT2, IFIT1BL1, BCL2, STAT1, IFIT1BL2, PSMB3
